XBP1 (X-box binding protein 1)
Homo sapiens, ChEA3, GTEx co-expression library

Content: the 300 genes whose expression follows the factor's most closely across GTEx samples

Co-expressed genes (300):
CRACR2B, ARHGEF38, SRPRA, ELAPOR1, SERP1, AZGP1, RASEF, PLPP5, P4HB, ARFIP2, TC2N, ALG5, FKBP11, SYVN1, FAM174B, DAP, SSR4, EIF2AK3, HOMER2, FAM3B, RRBP1, SPINK1, SRPRB, HERPUD1, SLC43A1,
TMED2, SEC61A1, FBXL8, SSR2, ARSD, SEC61B, PRSS16, ERO1B, HM13, PYCR1, MOGS, PRDX4, JTB, TIMCC, KRTCAP3, KRT18, TMED9, TECPR1, KCTD14, NR5A2, SEL1L, SND1, SLC33A1, SPCS3, BHLHA15,
CFTR, KIRREL2, PGCKA1, SMPDL3B, SH3BP4, ERICH5, LINC01829, PDX1, CEL, CELA3A, PNLIPRP1, MNX1-AS2, PDCD4, ZBTB42, MYDGF, CPB1, CCNC, TM9SF2, CREB3L1, ARFGAP3, KLK1, SLC38A10, CMTM8, COPZ1, ANXA4,
FOXA3, ALG2, EEF1AKMT3, PLEKHS1, TXNDC11, EPB41L4B, GP2, CPA2, TMED3, ZNF33B, FOXA2, TM4SF1-AS1, UBA5, PLA2G1B, VTCN1, CTRB1, SCTR, DNAJC1, PRSS3, CLPTM1L, DNAJC3, SLC39A7, AKR7A3, EDEM3, CPA1,
LSR, TRPV6, TMEM214, CTRB2, PLPP6, RBPJL, ODR4, SERPINI2, PRSS1, NEURL3, IL22RA1, SLC39A5, CTRL, TTC39A-AS1, MAP3K21, COG3, SGSM3, YIPF3, TPST2, BET1L, LINC00339, CELA3B, TMC4, PRR15L, RHOXF1P1,
MNX1, SEC23B, XPNPEP1, ARSL, TMEM97, GALNT6, REG1A, LINC02532, ERP29, CELP, SH3YL1, MIA3, CLPS, TMED6, N4BP2, SYCN, SEC11C, COASY, ERN1, TMED10, DPAGT1, ACP2, COPG1, SNHG8, SLC30A2,
LRRC59, GMPPA, KIF12, GNMT, CUZD1, MYO5C, PDIA2, TM9SF1, INS, SLC38A5, TUSC8, DERL3, DDOST, TBC1D30, DERL2, FAAH2, LNX2, LMF2, ERP27, TMED11P, RNF186, CTRC, PGM3, CLDN10, AKR1A1,
TP53INP1, FOXA1, PTF1A, SLC44A3-AS1, GALNT3, NUCB2, SEC16A, SEC63, INTS10, TTC17, CIB1, BICDL2, AUP1, C11orf52, SHC2, CELA2A, ICA1, SERPINA4, CATSPERB, CYB561, SLC50A1, CELA2B, PDCD2, TRAF4, EIF4EBP1,
TOM1L1, TMEM258, CREB3L4, PGGHG, PCAT18, FNDC3A, TXNDC5, COMTD1, CLPSL2, SLC44A3, SIDT2, LINC01942, ONECUT1, GCG, LINC01238, OS9, UBXN4, BAIAP2L1, TMEM39A, MIR200CHG, SURF4, AQP12B, HSD17B8, SRP54, ALDH18A1,
TM7SF3, RPH3AL, DNAJB9, GUCA1C, SUMF2, MLPH, MNX1-AS1, AMY2B, SERPINA3, FBXW12, LLGL2, ARMCX5, ERP44, CHST4, SSR1, LHFPL5, CDC42EP1, COPB2, TM9SF3, SLC30A8, LGR4, ZKSCAN1, INSR, SMIM22, TPRN,
KLHDC7A, HPN, PNLIP, LINC00543, HDLBP, ANAPC5, SLC39A9, ARHGAP8, CCDC186, LMAN1, VAV2, LMAN2, STT3A, ARPIN, PIGM, SPDEF, NAGLU, DUS1L, MPV17L, DCDC2, REG1B, LINC01237, PKHD1, SEL1L3, SPCS1,
GPR119, TSPAN13, SFXN2, RPL36AL, ACTR3C, DUSP4, KCNK16, SLC39A14, CHID1, GALNT7, GPR150, GAS5, TRIM27, SLC67A2, TAF1D, ZNF587, FANCF, AMY2A, EIF3D, TRABD, ZFPM1, MARVELD2, BACE2, PGAP6, CDRT15P3
